# positive regulation of mitotic sister chromatid separation

Organism: Homo sapiens
Source: Gene Ontology annotations
Aspect: biological process
Evidence codes: NAS non-traceable author statement

Any process that activates or increases the frequency, rate or extent of mitotic sister chromatid separation.

Genes annotated directly (4):
- INCENP (inner centromere protein): involved in, NAS PMID:17956729
- CDCA8 (cell division cycle associated 8): involved in, NAS PMID:17956729
- BIRC5 (baculoviral IAP repeat containing 5): involved in, NAS PMID:17956729
- AURKB (aurora kinase B): involved in, NAS PMID:17956729

Complexes and other annotated entities (1):
- Chromosomal passenger complex, AURKB variant: involved in, NAS PMID:17956729

Further genes annotated to more specific terms (18):
- NSMCE2 (NSE2 SUMO ligase component of SMC5/6 complex)
- ANAPC7 (anaphase promoting complex subunit 7)
- PRAP1 (proline rich acidic protein 1)
- MAD2L1BP (MAD2L1 binding protein)
- CDC23 (cell division cycle 23)
- MAD1L1 (mitotic arrest deficient 1 like 1)
- ANAPC5 (anaphase promoting complex subunit 5)
- SKA3 (spindle and kinetochore associated complex subunit 3)
- CDC16 (cell division cycle 16)
- ANAPC11 (anaphase promoting complex subunit 11)
- PLK1 (polo like kinase 1)
- SKA1 (spindle and kinetochore associated complex subunit 1)
- DLGAP5 (DLG associated protein 5)
- RB1 (RB transcriptional corepressor 1)
- CUL3 (cullin 3)
- CDC20 (cell division cycle 20)
- UBE2C (ubiquitin conjugating enzyme E2 C)
- ESPL1 (extra spindle pole bodies like 1, separase)

Identifier: GO:1901970
Synonyms: activation of mitotic sister chromatid resolution; activation of sister chromatid separation during mitosis; positive regulation of mitotic sister chromatid resolution; positive regulation of sister chromatid separation during mitosis; up regulation of mitotic sister chromatid resolution; up regulation of mitotic sister chromatid separation
Parent terms: is a regulation of mitotic sister chromatid separation; is a positive regulation of chromosome separation
Regulates: positively regulates mitotic sister chromatid separation
Child terms with annotated genes: positive regulation of mitotic metaphase/anaphase transition (18)
